Organism: Homo sapiens
Source: DisGeNET, all sources
Class: Neoplastic Process

Score 0.1 to 0.3 (1):
- PDXP (pyridoxal phosphatase)

Score below 0.1, mostly text-mined (75):
- TP53 (tumor protein p53)
- MTHFR (methylenetetrahydrofolate reductase)
- STS (steroid sulfatase)
- EGFR (epidermal growth factor receptor)
- ERBB2 (erb-b2 receptor tyrosine kinase 2)
- IL10 (interleukin 10)
- VEGFA (vascular endothelial growth factor A)
- CCNA1 (cyclin A1)
- HPSE (heparanase)
- PYCARD (PYD and CARD domain containing)
- CCR2 (C-C motif chemokine receptor 2)
- ACTB (actin beta)
- PARP1 (poly(ADP-ribose) polymerase 1)
- BAG1 (BAG cochaperone 1)
- BCL2 (BCL2 apoptosis regulator)
- CA12 (carbonic anhydrase 12)
- CDKN2A (cyclin dependent kinase inhibitor 2A)
- CLU (clusterin)
- CYP1A1 (cytochrome P450 family 1 subfamily A member 1)
- DNMT3B (DNA methyltransferase 3 beta)
- ERBB4 (erb-b2 receptor tyrosine kinase 4)
- ESR1 (estrogen receptor 1)
- ESRRA (estrogen related receptor alpha)
- F2RL1 (F2R like trypsin receptor 1)
- FANCF (FA complementation group F)
- GNAO1 (G protein subunit alpha o1)
- GSTP1 (glutathione S-transferase pi 1)
- HIF1A (hypoxia inducible factor 1 subunit alpha)
- HLA-B (major histocompatibility complex, class I, B)
- HLA-C (major histocompatibility complex, class I, C)
- HLA-DQA1 (major histocompatibility complex, class II, DQ alpha 1)
- HLA-DQB1 (major histocompatibility complex, class II, DQ beta 1)
- HLA-DQB2 (major histocompatibility complex, class II, DQ beta 2)
- HLA-DRB1 (major histocompatibility complex, class II, DR beta 1)
- HLA-G (major histocompatibility complex, class I, G)
- HP (haptoglobin)
- CD82 (CD82 molecule)
- MIA2 (MIA SH3 domain ER export factor 2)
- MMP1 (matrix metallopeptidase 1)
- MPO (myeloperoxidase)
- MYC (MYC proto-oncogene, bHLH transcription factor)
- PAX1 (paired box 1)
- PEG3 (paternally expressed 3)
- PIK3CA (phosphatidylinositol-4,5-bisphosphate 3-kinase catalytic subunit alpha)
- POU5F1 (POU class 5 homeobox 1)
- PTPRR (protein tyrosine phosphatase receptor type R)
- SLC2A1 (solute carrier family 2 member 1)
- TGFB1 (transforming growth factor beta 1)
- THBS1 (thrombospondin 1)
- THBS2 (thrombospondin 2)
- TNF (tumor necrosis factor)
- TRAF6 (TNF receptor associated factor 6)
- VEGFC (vascular endothelial growth factor C)
- NSD2 (nuclear receptor binding SET domain protein 2)
- CFLAR (CASP8 and FADD like apoptosis regulator)
- CCN4 (cellular communication network factor 4)
- PROM1 (prominin 1)
- CD83 (CD83 molecule)
- HS3ST2 (heparan sulfate-glucosamine 3-sulfotransferase 2)
- CEBPZ (CCAAT enhancer binding protein zeta)
- YAP1 (Yes1 associated transcriptional regulator)
- NES (nestin)
- RASSF1 (Ras association domain family member 1)
- SEC14L2 (SEC14 like lipid binding 2)
- CADM1 (cell adhesion molecule 1)
- PCDH10 (protocadherin 10)
- AZIN2 (antizyme inhibitor 2)
- LYPD4 (LY6/PLAUR domain containing 4)
- GADL1 (GAD like acidic amino acid decarboxylase 1)
- MIR124-2 (microRNA 124-2)
- MIR143 (microRNA 143)
- MIR21 (microRNA 21)
- POU5F1P3 (POU class 5 homeobox 1 pseudogene 3)
- POU5F1P4 (POU class 5 homeobox 1 pseudogene 4)
- POTEF (POTE ankyrin domain family member F)

Disease: Infiltrating Cervical Carcinoma
UMLS: C1334177
